Organism: Rattus norvegicus
Source: Alliance of Genome Resources disease annotations
Evidence codes: IEA electronic annotation

Associated genes (4):
- Tbc1d9b (TBC1 domain family member 9B): implicated via orthology, IEA based on Tbc1d8-9 (Dme)
- Tbc1d8 (TBC1 domain family, member 8): implicated via orthology, IEA based on Tbc1d8-9 (Dme)
- Tbc1d8b (TBC1 domain family member 8B): implicated via orthology, IEA based on TBC1D8B (Hsa), Tbc1d8-9 (Dme), Tbc1d8b (Mmu)
- Tbc1d9 (TBC1 domain family member 9): implicated via orthology, IEA based on Tbc1d8-9 (Dme)

Disease: nephrotic syndrome type 20
A familial nephrotic syndrome that has material basis in X-linked renal disorder characterized by onset of steroid-resistant nephrotic syndrome and proteinuria in the first years of life in affected males.
Identifier: DOID:0070357
Synonyms: NPHS20; TBC1D8B-RELATED CONDITION
Parent terms: is a familial nephrotic syndrome
